# ZNF83 (zinc finger protein 83)

Organism: Homo sapiens
Source: ChEA3 tissue library, liver
Content: genes co-expressed with the factor in samples of this tissue

Co-expressed genes (300):
ZNF610, GATA3, ZNF160, SDK2, ZNF532, CTPS2, ERBB4, PRR36, ZNF107, PRLR, TNRC18P1, PXDNL, TRPS1, RP11-557C9.1, NKAIN1, ZNF701, CST9, PRR12, GPR139, RP11-88E18.1, TBC1D9, BRIX1P1, CTD-2008P7.6, PGR, RP11-575N15.1,
TESMIN, RP11-16O13.1, ZNF611, ZNF808, THSD4, ZNF528, MAST2, BPTF, ZNF525, ITIH6, MRTFB, NHLH2, WASF5P, VWA2, HNRNPA1P14, RP11-124L9.2, HCAR1, CTD-2046J7.1, RAD17P1, SNRNP70, CHCHD3P1, ARHGAP8, TEAD2, ZNF432, RGS22,
ZNF875, ZNF117, CDKL5, SRGAP1, MED13L, ZBTB40, ZNF138, SLC39A6, SRRM2, RP11-486B10.4, MTA3, ZNF43, MYO6, PHF21B, GRAMD4P8, RERE, KDM5B, ZNF135, ELAPOR1, RIMS1, PLXNA3, TMC4, KLF8, NPEPPS, DACH1,
EVL, ESR1, ZMYND8, WSB1, ZNF431, MNMIP1, ZFHX2, SPACA6, CYTH2, OVOL2, ZNF92, COL27A1, ZNF137P, HIVEP3, ABO, ZNF827, CNKSR1, RBM5, AP1G2, PARP6, ZNF415, LENG8, SYNGAP1, CNOT3, SLC25A29,
RGL2, ARHGEF38, SYCP2, ANKRD50, IRX5, BRD2, RP5-981L23.2, ARHGAP35, CTD-2331H12.5, PCGF3, EP300, ZNF737, CACNG4, FAM222B, ZNF761, TPM3P9, KIF12, PROB1, FOXA1, CAPRIN2, ZNF334, NUFIP2, SLC35E2B, AC004813.1, ZNF320,
KB-1562D12.2, ZNF607, WASH5P, NPIPA1, GREB1L, SLC25A36, DDX17, CHD6, ARID2, SYTL2, NCOA6, YTHDC1, ACIN1, BCLAF3, NSD3, NKTR, ZNF766, DMTF1, ANO9, ZNF415P1, GOLGA8A, POLI, COL4A5, HOOK3, TTC3,
CTD-2583A14.11, ARID1A, DNASE1, PI4KAP2, TBC1D3K, GSE1, ZFP62, TANC2, NPIPB3, ZNF558, ZNF813, PBX1, MYSM1, MYEF2, OFD1, ADCY6, ZNF204P, ZNF91, MTCL2, BAZ2A, ZNF440, ZNF671, IGSF3, POGZ, BCL9,
ESRP1, CPT1B, INPP4B, ZNF841, ZNF445, FNBP4, RP11-311D14.1, CAPN13, FAM219B, HDAC7, CBFA2T2, ZNF211, ARSG, TUT4, NCBP3, MAPK8IP3, TFCP2L1, CASZ1, ZNF836, PIGG, FOXJ3, RP11-1264N5.1, KMT2C, RP11-488L18.4, COL4A6,
ZNF251, PLEKHH1, FAM193A, GIPR, PRKACB, SERTAD4, ZNF224, OGA, TTLL3, SETD5, ZNF606, WASH6P, INTS3, AP000347.2, BICDL2, VANGL2, KCND1, RALGPS1, EDA2R, CEP95, BCL2, MSL1, CHD3, ZNF765, ZNF609,
RP11-115D7.3, SIPA1L3, TRIM3, SOS1, SF3B1, ZMYM3, ZNF793, MED13, GRIP1, BCORL1, PTPRM, TOP6BL, SPINT1, SUGP2, GON4L, VN1R51P, HOXB13, WDR27, MAGED4B, AHSA2P, BCAS3, FLRT2, SYTL5, ALG13, HOOK2,
SCMH1, ZNF154, ANAPC4, PRPF39, MOSPD2, LRGUK, MACROH2A1, CUL7, ZNF708, TOP3B, PRSS46P, ATF7IP, RERG, RRP7BP, UBN2, ZNF248, PGF, SLC25A39P1, FAM174B, SLC1A3, AC012513.4, DNAJC10, ZNF347, AC112229.1, SH3YL1,
SRPK2, CACNA2D2, FAM227A, ADNP, LATS1, TPSG1, S100A13, AC013268.3, LRRC37A3, RP11-376N17.4, IGF1R, OTX2, EFS, ZSCAN30, CCNG2, ADD1, FAM193B, TBC1D3B, WWC3, MAGED1, PIAS3, CH17-64J14.4, CELSR2, SACK1F, CDC42BPG
